Organism: Homo sapiens
Source: miEAA, miRBase Seed family mature

microRNAs (1):
hsa-miR-3936

microRNA set: AAGGGGU
